Organism: Rattus norvegicus
Source: Alliance of Genome Resources disease annotations
Evidence codes: IEA electronic annotation

Associated genes (1):
- Perp (p53 apoptosis effector related to PMP22): implicated via orthology, IEA based on PERP (Hsa)

Further genes annotated to more specific terms (2):
- Mbtps2 (membrane-bound transcription factor peptidase, site 2)
- Trpv3 (transient receptor potential cation channel, subfamily V, member 3)

Disease: mutilating palmoplantar keratoderma with periorificial keratotic plaques
A keratosis characterized by a bilateral mutilating palmoplantar keratoderma and periorificial keratotic plaques with severe pruritus of lesions.
Identifier: DOID:0112011
Synonyms: mutilating palmoplantar hyperkeratosis with periorificial keratotic plaques; OLMS; Olmsted syndrome; palmoplantar and periorificial keratoderma
Parent terms: is a palmoplantar keratosis
Child terms with annotated genes: X-linked mutilating palmoplantar keratoderma with periorificial keratotic plaques (1); autosomal dominant mutilating palmoplantar keratoderma with periorificial keratotic plaques (1)
